Vsx2 (visual system homeobox 2) (part 1 of 2)
Mus musculus, UniBind robust binding sites

Method: ChIP-seq peaks with a well-placed motif match, within 1000 bases of a transcription start site; from most of the collection's experiments

Genes with a site, most supported first (2829):
Mrpl15, Gm16041, Gm37225, Gm37489, ENSMUSG00000088916, Snord87, Snhg6, Arfgef1, Gm37702, Ncoa2, Gm29570, Gm38319, Gm5523, Gm37412, Ly96, Pi15, Il17f, Paqr8, ENSMUSG00000093963, Ogfrl1, Fam135a, Gm37580, Col9a1, Gm37602, ENSMUSG00000064433,
Khdrbs2, Prim2, 1700001G17Rik, Gm28631, Gm37224, Gm37845, Fam168b, Neurl3, Arid5a, Fam178b, Zap70, Inpp4a, ENSMUSG00000102231, Lipt1, Lyg2, ENSMUSG00000089141, Mir6349, Gm15832, Rfx8, Slc9a2, Mir6350, ENSMUSG00000092906, Nabp1, Nab1, Nemp2,
Coq10b, ENSMUSG00000103030, 1700066M21Rik, 4930558J18Rik, Cdk15, Gm37737, Gm18829, Nbeal1, ENSMUSG00000081562, Gm11587, Gm11588, Gm28094, Pard3b, Gm24942, ENSMUSG00000077884, Platr12, Cmklr2, Crygd, Idh1, Pikfyve, Rpe, Acadl, Spag16, ENSMUSG00000101764, Mreg,
ENSMUSG00000094655, D530049I02Rik, Tns1, Aamp, Pnkd, Rnf25, Stk36, Wnt10a, Agfg1, ENSMUSG00000093782, ENSMUSG00000092932, Gm29374, Ngef, Neu2, ENSMUSG00000100908, Gm38277, Gm36970, Hdac4, ENSMUSG00000101522, Or9s15, Hdlbp, ENSMUSG00000084704, Gm28282, Gm3508, ENSMUSG00000101179,
Gm29344, Lypd1, Cd55, ENSMUSG00000085526, Nucks1, Lemd1, Blacat1, Mir135b, Tmcc2, Plekha6, Zbed6, Zc3h11a, Cyb5r1, Rnpep, Timm17a, Gm37333, Igfn1, Gm37014, ENSMUSG00000097113, ENSMUSG00000102738, Gm4258, Nek7, Lhx9, Aspm, Glrx2,
ENSMUSG00000102134, Gm23535, Gm29072, Gm29290, Xpr1, Cep350, ENSMUSG00000102833, Tdrd5, ENSMUSG00000103705, Gm37648, ENSMUSG00000102961, Gm37873, Gm22357, Gm50452, Snord80, Snord78, Gm22489, Gm23212, ENSMUSG00000105780, Fmo4, Fmo6, Slc19a2, Pou2f1, Gm26665, Gm7626,
Pcp4l1, Ufc1, Dedd, Alyref2, ENSMUSG00000094668, Cd84, Vangl2, Ncstn, Copa, Gm37756, Pex19, ENSMUSG00000089803, Vsig8, Opn3, Chml, Cep170, Gm37706, Cox20, ENSMUSG00000086350, ENSMUSG00000099303, Itpkb, Gm37069, Tlr5, Disp1, Mia3,
Mtarc2, ENSMUSG00000077571, Mir664, 1700023G09Rik, D1Pas1, Gm37912, Spata17, Gpatch2, Gm25269, ENSMUSG00000103669, Gm38245, Smyd2, ENSMUSG00000106474, Ppp2r5a, Lpgat1, Gm26203, ENSMUSG00000103653, Cr1l, Akap12, Gm21781, Gm24726, Sash1, Gm6150, Stxbp5, ENSMUSG00000112146,
Utrn, Gm40603, Gm47710, Gm32926, Gm33056, ENSMUSG00000111064, Pde7b, 1700020N01Rik, Gm29323, Sgk1, Med23, Arg1, L3mbtl3, Gm47483, Cenpw, Ncoa7, Gm48335, Hey2, Gm48093, Tpd52l1, Gm47704, Clvs2, Gm31378, Gm48486, Slc60a2b,
ENSMUSG00000097890, Slc16a10, Gtf3c6, ENSMUSG00000065870, Snord3a, Cdk19, Zbtb24, Cep57l1, Rps19-ps11, Bend3, Mtres1, 4933404K13Rik, Prdm1, Gm47388, Gm47562, Gm18120, Gm26741, Gm20597, Gm47722, Msl3l2, Mcu, Anapc16, Ascc1, Chst3, Gm36750,
Hk1, Ddx50, Hnrnph3, Pbld2, Gm48072, Gm47615, Gm31763, Reep3, Arid5b, Tmem26, ENSMUSG00000112333, Ank3, ENSMUSG00000037747, Gm33979, Specc1l, Gstt2, Mif, LOC139637955, Krtap12-22, Krtap12-20, Icosl, Gatd3a, Cimap1d, Bsg, Tmem259,
ENSMUSG00000095615, Rexo1, Mob3a, Izumo4, Tmprss9, Apba3, Mrpl54, Cactin, Mfsd12, Mir1191b, Gm47572, Gm47382, Washc4, ENSMUSG00000111699, ENSMUSG00000111514, Fhl4, Tmem263, Abtb3, ENSMUSG00000065005, Actr6, ENSMUSG00000087798, ENSMUSG00000111349, Gm48880, Gm47599, ENSMUSG00000089618,
ENSMUSG00000096486, Epyc, ENSMUSG00000112082, Gm34983, Slc6a15, Gm8768, Gm25587, Gm15666, Ppp1r12a, ENSMUSG00000093762, Gm23698, Osbpl8, Gm47419, Kcnc2, Tspan8, Ptprr, Gm48403, ENSMUSG00000112796, ENSMUSG00000112470, Gm47024, ENSMUSG00000088924, Xpot, Srgap1, 1700025K04Rik, 4930484H19Rik,
Tsfm, Marchf9, R3hdm2, Gm48815, ENSMUSG00000093245, Mir677, Timeless, Cs, Ankrd52, Rpl41, Pym1, Tmem198b, Or6c215, Or6c219, Gm31793, Patz1, Rnf185, 8430429K09Rik, ENSMUSG00000087291, ENSMUSG00000084211, Tcn2, Tbc1d10a, Ppia, Gm22123, Hus1,
Ikzf1, ENSMUSG00000085652, ENSMUSG00000086584, Cobl, Vps54, Gm12052, Pus10, Pex13, Gm12713, ENSMUSG00000083201, Gm12081, Cfap36, Eml6, Sptbn1, Acyp2, ENSMUSG00000083990, Gm12104, 4930524B15Rik, ENSMUSG00000099902, Slit3, ENSMUSG00000082295, Mat2b, Nudcd2, Mir7239, Rack1,
Gm25296, Trim7, Cdk2ap1rt, Gm16170, Mgat1, Or2y12, Mir340, Hnrnph1, Xtbd1, Ppp2ca, ENSMUSG00000093006, Skp1, Gm12208, Slc36a3os, Mrpl22, Sh3bp5l, Zfp672, Gm12252, H2bc26, Trim17, H2ac25, ENSMUSG00000106175, Rai1, Alkbh5, Aldh3a2,
B9d1, ENSMUSG00000060808, Gm26964, Adora2b, Zswim7, Ttc19, ENSMUSG00000085748, Elac2, Myocd, Gm12297, Adprm, Sco1, Rpl26, Snord118, Gm12306, Per1, Gm24029, ENSMUSG00000084708, Gm25835, Tnfsfm13, Tnfsf12, Nlgn2, Tmem256, Gps2, Eif5a,
Mir195a, Mir497b, Mir497, Med11, Pld2, ENSMUSG00000072768, Camta2, Rap1gap2, Srr, Smg6, Prpf8, Slc43a2, ENSMUSG00000109715, Tlcd3a, Abr, Gosr1, Blmh, Coro6, Aldoc, Ift20, Tnfaip1, Omg, Rab11fip4os2, ENSMUSG00000083395, Rnf135,
Gm11417, ENSMUSG00000084996, Rffl, Ap2b1, Synrg, Gm11437, ENSMUSG00000092644, Znhit3, Gm11439, Rnft1, Tubd1, Rps6kb1, Gm11478, Gdpd1, Gm11479, Ska2, Prr11, Gm22883, Gm15892, Gm11496, Trim25, Gm22456, Itga3, Slc35b1, Gm29477,
Zfp652, Zfp652os, Atp5mc1, ENSMUSG00000075589, Gm11537, ENSMUSG00000081249, Kpnb1, Npepps, Mrpl45, B230217C12Rik, Ppp1r1b, Stard3, 1700003D09Rik, Pnmt, Casc3, Wipf2, Smarce1, Krt222, Krtap3-3, Krtap2-20, Gm14182, Krtap4-16, Jup, Nkiras2, Hcrt,
Mir6928, ENSMUSG00000076227, ENSMUSG00000082478, Tmub2, Gpatch8, Fzd2, LOC115487808, Map3k3, Cd79b, Snord104, Gm22711, ENSMUSG00000105884, ENSMUSG00000093133, Mir3064, Gm11719, Gm11649, Gna13, ENSMUSG00000075437, Gprc5c, Cdr2l, Kctd2, Atp5pd, Fbf1, Jmjd6, Mettl23,
ENSMUSG00000086902, Gm11729, Gm34418, ENSMUSG00000054418, Rptoros, ENSMUSG00000093075, Slc38a10, Bahcc1, ENSMUSG00000085501, Ccdc57, Fn3k, Dtnb, Gm48210, ENSMUSG00000088207, Gm31938, Gm48619, Pum2, Msgn1, Vsnl1, Gm34637, Gm48482, Gm17915, ENSMUSG00000113093, Gm49326, Ywhaq,
Gm4419, 4930480M12Rik, Gm29687, Bcap29, Prkar2b, ENSMUSG00000092931, Etv1, Arl4a, Arl4aos, Dock4, Zfp277, Gm47375, Immp2l, Gm33340, Gm48535, Gm34304, Gm47431, Gm47488, Akap6, Ppp2r3c, Prorp, Insm2, Nkx2-1, Mipol1, Trappc6b,
Gm5786, Gm25970, ENSMUSG00000113233, Dnaaf2, Klhdc1, Sos2, Cdkl1, ENSMUSG00000020992, Gm19221, Pygl, Dhrs7l, Syt16, Sgpp1, Zbtb25, Plekhg3, Mir5135, Tmem229b, Rdh11, Rad51b, Zfyve26, Gm30025, Gm47879, Smoc1, Med6, ENSMUSG00000113431,
Gm29361, Papln, Fcf1, Arel1, Pgf, ENSMUSG00000098423, Gm8504, Cipc, Gstz1, Pomt2, Vipas39, Slirp, ENSMUSG00000079036, Gm25776, Gtf2a1, ENSMUSG00000086689, Sel1l, Kcnk10, Gm47139, ENSMUSG00000113268, Psmc1, Calm1, Gm40557, Mir1936, Itpk1,
Gm47650, Papola, ENSMUSG00000093331, ENSMUSG00000090607, Mir1906-1, ENSMUSG00000098617, Meg3, Mir370, ENSMUSG00000077879, ENSMUSG00000097451, B830012L14Rik, Mir376c, Rcor1, Snora28, Gm38123, Pld4, ENSMUSG00000097476, ENSMUSG00000102528, Gm30948, Ighv1-84, ENSMUSG00000096694, Cdca7l, D230030E09Rik, Klf6, Gm47826,
Gm48527, B3galnt2, Gm18131, Gm47606, Gm19154, Elmo1, ENSMUSG00000082396, Or2w4, Or2w6, H3c10, ENSMUSG00000105014, H2ac15, H2bc15, ENSMUSG00000105580, H3c11, Gm11292, ENSMUSG00000079064, Gm11333, ENSMUSG00000104750, H3c4, H2bc3, H2ac5-ps, BC005537, Nrsn1, E2f3,
Gmds, ENSMUSG00000113965, Gm54771, D930007J09Rik, Gm26395, Rreb1, Tfap2a, Gm48344, Ranbp9, Gm47683, ENSMUSG00000088189, Gm34991, ENSMUSG00000114810, Iars1, Gm29787, S1pr3, Gm22806, Msx2, Drd1, 4833439L19Rik, Pitx1, Trpc7, Kif27, Spata31d1d, Isca1,
ENSMUSG00000089875, Dapk1, Fbp2, Mir27b, Mir23b, Mir3074-1, Mir24-1, Cntnap3, ENSMUSG00000113807, ENSMUSG00000114327, Zfp595, BC048507, Trip13, Zfp72, Cast, Arsk, Skic3, Arrdc3, 9330111N05Rik, Gm4211, Gm48568, Cetn3, Gm18265, Vcan, Atg10,
Zfyve16, Homer1, Ap3b1, Gm9776, ENSMUSG00000084423, Gm48287, Gm32351, Tbca, Zbed3, Gm48730, Gm17622, Hmgcr, Plp2rt, ENSMUSG00000097932, Rps18-ps6, Ankra2, Utp15, Gm47550, Gm47057, Gm47158, Serf1, Gtf2h2, Shisal2b, Smim15, Pde4d,
Il6st, Gm47479, Gm47558, ENSMUSG00000114889, Kctd6, Fam107a, Gm41096, Gm48600, Gm3848, Cep15, Gm49355, Fezf2, Gm5087, Gm48859, ENSMUSG00000114390, Gng2, Mrps16, Gm10248, Rps24, 4930572O13Rik, Crb1-ps, Gm2178, Dennd6a, Tasor, Gm25697,
Rft1, ENSMUSG00000077212, Uqcc5, Hacl1, Btd, Gm49387, Ncoa4, Gm24998, Mat1a, Sftpd, Gm49080, Gm8267, ENSMUSG00000115321, ENSMUSG00000115521, Txndc16, Styx, Gnpnat1, ENSMUSG00000096383, Mapk1ip1l, ENSMUSG00000114977, Ktn1, Gm49303, ENSMUSG00000115790, Tmem260, Gm49151,
Otx2, Otx2os1, Parp2, Rpph1, Klhl33, Rnase12, Vmn2r-ps111, Mettl17, Slc39a2, Zfp219, Gm49086, Hnrnpc, Or4e1, Traj35, Traj36, Traj29, Traj28, Traj27, Traj22, Traj6, Traj5, Mrpl52, ENSMUSG00000040840, Acin1, 1700123O20Rik,
Ppp1r3e, Efs, Gm29015, Gmpr2, Nedd8, Nfatc4, Gm24118, ENSMUSG00000089840, Eef1akmt1, 1700039M10Rik, Xpo4, Lats2, Gm49361, Tnfrsf19, Rps12-ps2, Spryd7, ENSMUSG00000097997, Dleu7, Fam124a, Wdfy2, Mir8098, Defb48, Gata4, Rp1l1, Fzd3,
Fbxo16, Esco2, Ccdc25, Adam2, Ephx2, Gm9130, Bnip3l, Gm20667, ENSMUSG00000114621, Pdlim2, Sorbs3, Gm49417, Slc39a14, Lgi3, Hr, Nudt18, Rcbtb2, Esd, Siah3, Snora31, Gtf2f2, Gm26251, Vwa8, Gm49016, ENSMUSG00000115637,
Kbtbd7, Wbp4, Mir759, ENSMUSG00000115479, Gm48929, Gm10110, Gm17922, Gm24770, Gm16331, Gm26006, Gm49218, Uchl3, Mir5130, Kctd12, Fbxl3, Slain1os, 4930432J09Rik, Gm25724, Rbm26, Gm6145, Gm18977, Slitrk5, Cldn10, Wdr70, Slc1a3,
Rxfp3, Tars1, ENSMUSG00000103130, Gm49112, Gm2611, ENSMUSG00000115355, Gm48996, Gm49268, Gm49091, Mtdh, Rpl7a-ps3, Gm34150, Gm49246, ENSMUSG00000105494, Ywhaz, Zfp706, Gm26766, Ncald, ENSMUSG00000084382, Klf10, Atp6v1c1, Dpys, ENSMUSG00000115339, Rad21, Aard,
Enpp2, Deptor, Col14a1, ENSMUSG00000115200, Gm2582, 9130401M01Rik, Tyw2, ENSMUSG00000115062, Gm37947, ENSMUSG00000098595, Cyrib, ENSMUSG00000115752, Efr3a, ENSMUSG00000096173, Ly6g6g, Gm28502, 9030619P08Rik, ENSMUSG00000099034, Mir1942, Parp10, Catsperq, ENSMUSG00000116298, Rbfox2, Txn2, Foxred2,
Mfng, Gm7318, ENSMUSG00000084864, Pdxp, Triobp, ENSMUSG00000116287, Ankrd54, Gm49471, Eif3l, Tmem184b, ENSMUSG00000115962, Xrcc6, Desi1, Gm49487, ENSMUSG00000093243, Gm49472, Mapk11, Tymp, ENSMUSG00000118456, Muc19, Gm49173, ENSMUSG00000095638, Rapgef3, ENSMUSG00000087397, Hdac7,
Vdr, Tuba1b, ENSMUSG00000116223, Tuba1a, Gm49450, Mcrs1, 1700120C14Rik, Fmnl3, Gm49483, Gm17349, Fam186a, Gm21917, Larp4, ENSMUSG00000100084, Atf1, Pou6f1, Gm49492, Fignl2, AU021063, Gm49499, Krt73, Atp5mc2, Gm36560, Hoxc12, Naa60,
Gm20695, ENSMUSG00000008658, Snn, Yars2, Fgd4, ENSMUSG00000116676, Mapk1, Mir130b, Mir301b, Ube2l3, Tmem191, ENSMUSG00000088993, Tssk2, 2510002D24Rik, Gm28539, Gm42870, B3gnt5, Klhl24, Fam131a, Magef1, Map3k13, 1300002E11Rik, Tra2b, Fetub, Gm26447,
Gm24201, Gm24616, Snora81, ENSMUSG00000104599, A230028O05Rik, Atp13a3, ENSMUSG00000087605, Senp5, ENSMUSG00000116957, Kalrn, ENSMUSG00000116840, Sec22a, 1600019K03Rik, ENSMUSG00000093822, Ildr1, Iqcb1, Eaf2, Cd80, Upk1b, ENSMUSG00000099168, Gap43, Zbtb20, Drd3, Gramd1c, Ccdc80,
Gm15591, Gm17804, Ift57, Pcnp, Gm22422, Impg2, Tmem45a, Gm15839, Gm25986, Epha3, Robo1, Gm30790, Gm21816, Jam2, ENSMUSG00000088249, Krtap20-23, Tiam1, A930006K02Rik, Gm49626, Gm49625, ENSMUSG00000085337, Rcan1, ENSMUSG00000116964, Gm37259, 1600002D24Rik,
Scaf8, Gm21926, ENSMUSG00000094843, Ezr, T2, 6530411M01Rik, Mrpl18, Tcp1, Gm16050, Tcte2, Gm49936, Gm49903, Gm23352, ENSMUSG00000116647, Psmb1, Pdcd2, Prdm9, Gm6705, Zfp960, Gm5165, Riok2, Gm53028, Lix1, Zfp160, Gm18214,
Zfp13, Bicdl2, ENSMUSG00000117488, Gm25092, ENSMUSG00000095266, Tedc2, Pgp, Pkd1, Syngr3, Spsb3, Nubp2, Gng13, Prr35, Rab11fip3, ENSMUSG00000118107, Crebrf, Nkx2-5, Mir7217, Fkbp5, Srpk1, Slc26a8, Gm16195, Trp53cor1, ENSMUSG00000067575, Gm26885,
Gm36199, Gm50016, Mdga1, Zfand3, Gm50019, Gm50245, Gm50242, Umodl1, Pknox1, Gm30571, Gm50127, Zfp870, Zfp763, Morc2b, Hnrnpm, Ndufa7, Rps28, Gm50333, Snord52, D17H6S53E, Gm20522, Cdsn, Gm20483, Gm20508, H2-T22,
Gm6034, H2-T10, ENSMUSG00000092277, Trim39, Trim26, Zfp57, Or2h2, Or2h2c, Or2i1, ENSMUSG00000092477, ENSMUSG00000098082, Cenpq, Mmut, Adgrf2, 1700071M16Rik, Enpp5, Enpp4, Gm35097, Slc29a1, Polh, Xpo5, Mea1, Klhdc3, Ubr2, AI661453,
Cimip3, Mdfi, n-R5s28, 1700122O11Rik, Apobec2, Gm24071, ENSMUSG00000102212, Gm37248, Satb1, Mir7b, A230051N06Rik, Arrdc5, Rpl36, Pdzph1, Nudt12, ENSMUSG00000117299, Ralbp1, 2410021H03Rik, ENSMUSG00000097282, Myl12a, Gm49916, Clip4, Gm49924, Birc6, Gm26749,
Ltbp1, Fez2, Eif2ak2, Gm37555, Gm22215, Srsf7, Ttc39d, Pkdcc, Mta3, Haao, Ppm1b, 1110020A21Rik, ENSMUSG00000098323, Gm50011, Gm30794, Gm26612, Gm23102, Crem, Mkx, ENSMUSG00000117356, Gjd4, LOC118568368, Thoc1, Abhd3, 4930563E18Rik,
Mir1901, ENSMUSG00000097440, Riok3, Npc1, Cabyr, Osbpl1a, Gm49970, Zfp521, Ss18, Cdh2, Gm10269, B4galt6, Rnf138, Asxl3, Nol4, Gm23207, Gm49978, Gypc, Gm22788, Gm6052, Gm24432, Reep5, Gm22200, ENSMUSG00000118358, Wdr55,
Hars1, Hars2, Gm37388, Pcdhb10, 3222401L13Rik, ENSMUSG00000102827, Rnf14, Gm23205, ENSMUSG00000099111, ENSMUSG00000099157, Fgf1, Gm50403, Tcerg1, Gm26928, Ccdc112, Gm4840, Tmed7, Gm50086, Gm50223, Gm5095, Tnfaip8, Hsd17b4, Snx24, Gm19466, Cep120,
Gm33732, Zfp608, Gm4221, Gramd2b, Gm18087, Ctxn3, Ndst1, Grpel2, 1500015A07Rik, Spink10, Gm50352, Nedd4l, Gm50462, Gm50156, Prelid3a, Gm4402, Tcf4, ENSMUSG00000117932, Ska1, Myo5b, Gm23301, Gm26202, Snord58b, Smad7, Ctif,
Smad2, Gm31933, Hdhd2, Pstpip2, Ctdp1, Gm41790, Sall3, Gm27239, Zfp516, 4930592I03Rik, Tshz1, Ptgr3, Gm45871, ENSMUSG00000109923, Gm48696, Ppp6r3, Gm50375, Rbm4, Zdhhc24, Yif1a, Efemp2, Ovol1, ENSMUSG00000117861, Gm16538, Tigd3,
Mir6989, ENSMUSG00000096774, ENSMUSG00000088680, ENSMUSG00000099923, Plaat3, Slc22a8, Slc3a2, Tut1, Gm50345, Ms4a10, Oosp3, Mrpl16, Or5b113, Or1s2, Or9i16, Tle4, ENSMUSG00000117711, Mir496b, ENSMUSG00000117699, Prune2, ENSMUSG00000098298, 1110059E24Rik, Abhd17b, Trpm3, C330002G04Rik,
Mir1192, Cfap95, Ptar1, Entrep1, Zng1, 4931403E22Rik, Mlana, Ranbp6, Sgms1, ENSMUSG00000080678, Stambpl1, Pank1, Kif20b, Mir1950, ENSMUSG00000093373, Gm32081, Tnks2, A330032B11Rik, Ffar4, Entpd1, Ccnj, Lcor, Frat1, Zfyve27, Cwf19l1,
Hif1an, ENSMUSG00000117848, Lbx1, Fbxw4, Ldb1, Gbf1, Psd, Taf5, Sh3pxd2a, Gm45352, Add3, ENSMUSG00000097636, Smc3, Gm50402, Fhip2a, B230217O12Rik, Gm50271, Gm50285, 1810007D17Rik, Spmip5, Emx2, Emx2os, Gm28351, ENSMUSG00000089598, Grk5,
Gm22365, Acbd7, Dclre1c, ENSMUSG00000083378, Mcm10, Camk1d, Gm28641, ENSMUSG00000079603, Gata3, ENSMUSG00000025783, Gm37766, Mindy3, H2al2a, Skida1, Mllt10, ENSMUSG00000092814, Spag6, Armc3, 4921504E06Rik, Gm13346, Etl4, Arhgap21, Pdss1, ENSMUSG00000069136, Acbd5
